RBBP4
Homo sapiens, miEAA, miRTarBase mature

microRNAs (83):
- hsa-let-7e-5p
- hsa-miR-1183
- hsa-miR-1202
- hsa-miR-1228-3p
- hsa-miR-1267
- hsa-miR-1273h-5p
- hsa-miR-128-3p
- hsa-miR-129-5p
- hsa-miR-18a-3p
- hsa-miR-203b-3p
- hsa-miR-205-5p
- hsa-miR-216a-3p
- hsa-miR-24-3p
- hsa-miR-30b-3p
- hsa-miR-30c-1-3p
- hsa-miR-30c-2-3p
- hsa-miR-3122
- hsa-miR-3187-3p
- hsa-miR-3194-3p
- hsa-miR-324-5p
- hsa-miR-342-3p
- hsa-miR-3663-5p
- hsa-miR-3667-3p
- hsa-miR-367-5p
- hsa-miR-3672
- hsa-miR-3681-3p
- hsa-miR-3689a-3p
- hsa-miR-3689b-3p
- hsa-miR-3689c
- hsa-miR-378a-5p
- hsa-miR-383-3p
- hsa-miR-3908
- hsa-miR-3913-5p
- hsa-miR-3942-5p
- hsa-miR-3972
- hsa-miR-423-3p
- hsa-miR-4252
- hsa-miR-4284
- hsa-miR-429
- hsa-miR-4294
- hsa-miR-431-5p
- hsa-miR-4423-5p
- hsa-miR-4435
- hsa-miR-450a-1-3p
- hsa-miR-4635
- hsa-miR-4680-5p
- hsa-miR-4701-5p
- hsa-miR-4703-5p
- hsa-miR-4755-3p
- hsa-miR-4766-3p
- hsa-miR-5006-5p
- hsa-miR-500a-5p
- hsa-miR-5092
- hsa-miR-548s
- hsa-miR-5691
- hsa-miR-5693
- hsa-miR-5696
- hsa-miR-579-3p
- hsa-miR-588
- hsa-miR-6131
- hsa-miR-640
- hsa-miR-6501-5p
- hsa-miR-6513-5p
- hsa-miR-664b-3p
- hsa-miR-6731-5p
- hsa-miR-6734-3p
- hsa-miR-6759-3p
- hsa-miR-6767-3p
- hsa-miR-6779-5p
- hsa-miR-6780a-5p
- hsa-miR-6788-5p
- hsa-miR-6805-3p
- hsa-miR-6864-3p
- hsa-miR-6868-3p
- hsa-miR-6878-5p
- hsa-miR-7158-3p
- hsa-miR-744-3p
- hsa-miR-7977
- hsa-miR-8055
- hsa-miR-8070
- hsa-miR-8085
- hsa-miR-887-5p
- hsa-miR-924
